Organism: Homo sapiens
Source: CellMarker 2.0
Tissue: Lymph node
Condition: Colorectal Cancer

Marker genes (1):
- DHX9 (DExH-box helicase 9): experiment (PMID 34553035)

Cell type: Mature B cell, Lymph node, Colorectal Cancer
Cell Ontology: CL:0000785
Papers: Single-cell transcriptomics reveal DHX9 in mature B cell as a dynamic network biomarker before lymph node metastasis in CRC. Molecular therapy oncolytics 2021 (PMID 34553035)
